ERI2 (Homo sapiens): relations recorded in curated interaction databases

ERI2 interacts with CASQ2 (IntAct/BioGRID) [PMID 30021884]; DNAJC12 (IntAct/BioGRID) [PMID 26186194, 28514442, 33961781]; FLNC (IntAct/BioGRID) [PMID 26186194, 28514442]; HNF4A (BIND) [PMID 14988562]; PTBP3 (IntAct) [PMID 22575643].